Regulator: BRCA1 (BRCA1 DNA repair associated)
Organism: Homo sapiens
Source: RegNetwork

Targets (391):
YY1, MATR3, PRDX1, SNHG9, RPL23A, SUPT5H, KRT15, ABL1, CDK12, HSPA5, IRF8, SLC25A11, PFN1, HERC1, RPL13AP5, IMP3, CIAPIN1, MEIOB, LIN7C, ANKRD13C, DSCR4, MARCHF7, TRRAP, ATF2, CDKN1A,
SF1, CREBZF, MYO16, JUN, RELCH, LUC7L2, CDC5L, ATP5PB, GADD45A, TUBG1, RPL17, NRBF2, CHEK2, E2F1, HNRNPH3, PRH1, FANCD2, SLC15A4, JUNB, FOXC2, NFKB1, HSPA4, PURA, IRF7, CCT5,
DYNC1H1, TAB3, FANK1, FSIP1, COQ9, MAP3K3, MLH1, VEGFA, BRCC3, ROCK1P1, AKAP11, TFF1, CCNT1, TUBGCP5, SIRT1, PTRH2, RPL7A, DCTN2, CHAF1A, UHRF2, FNBP1, UBE2D3, DSCR8, BRCA2, MAPK14,
FUBP1, SCN8A, CCNA1, IGF1, EGFR, PSMD5, TMCO1, MAD1L1, BANP, TUBB, FHL2, E2F6, KCNH4, CFAP70, CDK7, HMGA2, MDH2, CYP19A1, HIF1A, CREBBP, MED21, PSAP, ATF7, FST, CDH3,
VCP, POLR2E, PTPN4, CYB5D1, USP20, EIF5, DCAF16, EP300, USF2, IFNA1, ETS1, PPP4R3B, MNAT1, SMAD2, QRICH1, SMC1A, RPL13A, CUTALP, ATR, LSM3, POLR2K, ELK4, CEP350, SLC4A8, CDC20,
NOL9, NSUN3, TOP2A, EHD1, SRSF10, FOS, GPBP1, NOL11, E2F4, CTBP1, XPC, PAXBP1, MRPL57, ERCC6L2-AS1, HDAC1, AR, RCC1, CDK4, LRSAM1, BRCA1, TERC, TMEM209, AURKA, NAA38, TMEM255B,
PPP1R15A, DDIT3, NKTR, ACACA, SMARCA4, CAND1, JAK1, RPS19, MED22, ANTXR1, IRF9, DHX9, TNFRSF9, DNAJC27, MAP2K2, FANCA, RPL26, DRC4, RPS11, SMG5, MDC1, BCL2, ECHS1, ZNF346, KCNH8,
ESR1, PIGN, CASP3, ERG, EGR1, NAA35, CLSPN, VDAC3, MDM2, ANKRD13C-DT, MAD2L1, CYP1B1, AREG, PMF1, EBI3, ASXL1, PCNA, MACROH2A1, SNHG3, KRT5, MED1, ERCC6L2, STAT1, EPCIP-AS1, KHSRP,
GRWD1, ERBB3, TIPIN, AKT1, STAT2, POLR1C, RPL12, AKR1B1, CSTF1, GFI1B, ATM, EIF4A3, CSNK2A1, DHFR2, BACH1, CEACAM1, SP1, SNORD35A, LMO4, TMEM18, CDKN1B, GP1BA, METTL16, NDUFA7, CTSD,
THADA, JAK2, SLC39A7, BRAP, TP53BP1, RPL10A, SMAD3, NCAPG, S100A2, CCND1, SNORD35B, MYC, ZBED11, RB1, NUFIP1, NOP14, HDAC2, CDK1, POU2F1, SMAD4, CCNA2, STYXL1, XRCC1, WDR73, TRAPPC2,
INTS13, RFC1, MICOS10, UBE2L3, RC3H2, ETFA, H2AX, KPNA2, RBBP8, LOC100128164, C6orf89, ANKFY1, HNRNPA2B1, BAP1, ARF3, NPTN, BRIP1, SNORD32A, EFHC1, GSDMA, RELA, BARD1, STAT5A, ATPSCKMT, NFYA,
YOD1, BDNF-AS, EDRF1, BKGD, IREB2, SKA3, NCOA4, RPS6, ELK1, LAMP1, ZFC3H1, SNORD34, TP63, DDB2, PPP2CA, COX7B, POLDIP3, MMS22L, RBM15, SPDL1, STAT3, IFI16, STXBP4, ZNF286A, RBM39,
NELFB, TMEM183A, WDR77, IGF1R, MPC2, TMEM79, ERGIC2, COASY, TAF1D, SEC62, NUDT2, PFKFB2, PUF60, ANKRD30BL, HMSD, NMI, ABRAXAS1, JUND, STRIP1, COPB2, KRT14, CXCL1, DNAJC30, TAF10, SLC39A5,
TTC32, RFC5, CCT8, SNORA65, KRT18, CCNB1, THAP2, CCL22, TP53, RBBP4, NBN, RPL27A, ASPM, RNASEL, TUBA4A, POLR2A, KRT31, TMEM183BP, CYP1A1, RNF167, GOLM2, DCAF6, RPS2, ZZZ3, RAD51,
DENR, ZNF350, KRT13, PPCDC, LRRC28, UBASH3A, BTBD10, RXRB, SMARCA2, CCNC, MBTPS1, RBBP7, PNN, STAR, SNORD33, DBR1, COX11, ATF1, THAP1, YIPF3, HASPIN, KRT17, UBB, VMP1, DCLRE1C,
CDK2, CASR, OFD1, CSNK2B, PPP1CA, GRK4, KPNA6, PRR4, SCAMP5, ETFB, GPATCH3, SERPINB10, PLCG2, FOXC1, FGFR1OP2, RPS28
